Relations of Homo sapiens ADCY2 in MSigDB transcription factor motif sets, through Pathway Commons

ADCY2 has its expression controlled by ELK1; MEF2A; SREBF1; VDR.